PD082027
Homo sapiens, Probes & Drugs

Targets (6):
- ALOX12 (arachidonate 12-lipoxygenase, 12S type): biochemical pActivity 5.11
- ALOX5 (arachidonate 5-lipoxygenase): biochemical pActivity 6.38; cellular pActivity 7.89
- NFKB1 (nuclear factor kappa B subunit 1): cellular pActivity 4.52
- NFKB2 (nuclear factor kappa B subunit 2): cellular pActivity 4.52
- RELA (RELA proto-oncogene, NF-kB subunit): cellular pActivity 4.52
- STAT3 (signal transducer and activator of transcription 3): cellular pActivity 4.74
